Interneuron, Nerve
Mus musculus, CellMarker 2.0

Cell Ontology: CL:0000099
Papers: An atlas of transcriptionally defined cell populations in the rat ventral tegmental area. Cell reports 2022 (PMID 35385745)
Tissue: Nerve
Condition: normal

Marker genes (2):
- Kit (Kit proto-oncogene receptor tyrosine kinase): experiment (PMID 35385745)
- Sst (somatostatin): experiment (PMID 35385745)
